HSF1 (heat shock transcription factor 1)
Homo sapiens, ChEA3 tissue library, liver

Content: genes co-expressed with the factor in samples of this tissue

Co-expressed genes (300):
BOP1, SCRIB, PUF60, EEF1D, MAF1, TONSL, SHARPIN, RBM42, BRAT1, RECQL4, ZNF696, CPSF1, AP5Z1, ZFTRAF1, PPP1R16A, TIGD5, GPAA1, E4F1, TRMT61A, HGH1, CEP131, DDX49, RPL8, DVL1, ADCK5,
ZNF219, FBXL6, CCDC124, EXOSC4, VPS28, TRABD, GLI4, HSPB1, EHMT2, PPP1R37, STRN4, SLC12A9, HGS, TBL3, ZNF707, UBA52, FKBP8, DHX34, TMUB1, STX10, SACK1H, INTS1, ZFP41, ATP13A1, PAK4,
CAPN15, PDAP1, GMEB2, C1orf35, EIF3G, PLOD3, TAF6, SART1, ESS2, UCKL1, POLD1, TMEM115, TMEM201, RANGAP1, C19orf47, DDX54, NCLN, MED25, RPS16, MROH1, FASTK, TELO2, TRMT2A, RPLP1, SSNA1,
ZNF282, TRIM28, DHX30, COMMD5, PTPN23, RPS15, RPS21, RPL28, GPS1, ALDH16A1, BTBD2, NFKBIL1, NCAPH2, MIB2, YDJC, ZNF598, SGTA, CLCN7, NELFA, NOC4L, SSBP4, GTPBP3, APBA3, KMT5C, MAP3K10,
CORO1B, RRS1, FAM222A, MZT2B, ADRM1, SLC52A2, DOHH, ZNF787, FAAP100, ZNF628, ZC3H3, NECAB3, TNIP2, PGLS, TRAF7, TSNARE1, LRRC14, TOP1MT, FAM50A, ZNF579, SCAF1, PGP, MZT2A, ENTREP3, B3GAT3,
IRF2BP1, HDAC10, RNF126, SAC3D1, CAPN10, VARS1, DCAF15, ARHGAP39, BAG6, SAMD10, VPS51, TRMT1, PCNX3, CACTIN, INTS11, BRF1, DNAAF5, REXO4, GNB2, THEM6, LMF2, SF3B4, U2AF2, XRCC3, SRM,
RRP9, PWWP2B, NDOR1, EGLN2, XAB2, RPL35, ZFPL1, POLRMT, CCDC97, CLN6, CDC37, KLHDC3, CRTC1, SF3A2, SLX9, WDR18, INPP5E, PYCR3, TRAF2, AMDHD2, AGAP3, NELFB, RABEP2, RPLP2, RPS5,
ZNF687, ABCD1, ZNF865, MED15, ZNF428, SIX5, SIRT6, RALY, ATAD3A, HDAC11, COX8A, PFKL, CCDC137, ADISSP, GSK3A, MED16, GTPBP6, CIZ1, GSDMD, LSM7, CENPB, PTGES2, ABHD16B, UBL7, RNPEPL1,
ZNF335, DDX41, AARS2, NAA10, RP11-514P8.6, CTB-50L17.10, BRMS1, SURF6, CDC42EP1, TRIM47, PQBP1, TMEM161A, PPP6R1, CCDC22, PIAS4, PPP1R35, HSPBP1, FAU, NOC2L, PKN1, FBRSL1, PUS1, ASB16, PSMD4, MAD1L1,
SNRPB, PPP2R3B, MED22, URM1, SBF1, EXOC3, ZNF574, NAIF1, MAP2K2, RNF44, ZNF580, ATAD3B, NCKIPSD, CHTF18, INO80B, ATP6V0C, DRAP1, CXXC1, C1orf159, COPE, ABCB8, SETD1A, FARSA, LAGE3, ARHGDIA,
WIZ, CC2D1A, MED24, UBALD2, MCRIP1, FBL, TOMM40, MVB12A, CSNK2B, LEMD2, RPS28, TUSC2, WHRN, PFDN2, NUBP2, DHX37, RPL38, COMTD1, KLC2, MAP3K11, ABHD8, APC2, PCBP4, MTX1, LONP1,
AJM1, GAK, GRN, MAP2K7, SMARCB1, ZSWIM9, RFX1, ZBTB17, DDA1, SPATC1L, MROH6, SLC4A2, CHLSN, CBX8, DUS3L, CARD10, LZTR1, SLC33A2, SNAPC4, REPIN1, RBM10, SUPT5H, TPRA1, GRINA, BOLA2B
